# learning

Organism: Danio rerio
Source: Gene Ontology annotations
Aspect: biological process
Evidence codes: IBA biological aspect of ancestor; ISS sequence or structural similarity

Any process in an organism in which a relatively long-lasting adaptive behavioral change occurs as the result of experience.

Genes annotated directly (1):
- npas4a (neuronal PAS domain protein 4a): involved in, ISS

Genes annotated directly: involved in, IBA (4):
nrxn1a, nrxn3b, nrxn3a, nrxn1b

Further genes annotated to more specific terms (9):
- pappaa (pregnancy-associated plasma protein A, pappalysin 1a)
- cacna2d3 (calcium channel, voltage dependent, alpha2/delta subunit 3)
- zdhhc17 (zDHHC palmitoyltransferase 17)
- shank2b (SH3 and multiple ankyrin repeat domains 2b)
- nf1b (neurofibromin 1b)
- shank3b (SH3 and multiple ankyrin repeat domains 3b)
- adgrl3.1 (adhesion G protein-coupled receptor L3.1)
- kif2a (kinesin family member 2a)
- pcxa (pyruvate carboxylase a)

Identifier: GO:0007612
Parent terms: is a learning or memory
Child terms with annotated genes: associative learning (3); nonassociative learning (7)
